Organism: Homo sapiens
Source: Enrichr library Elsevier Pathway Collection
Set type: genes taking part in a curated pathway
Resource: http://www.transgene.ru/disease-pathways/

Genes (20):
- CLIP1 (CAP-Gly domain containing linker protein 1)
- EPHB2 (EPH receptor B2)
- NCK2 (NCK adaptor protein 2)
- PTK2 (protein tyrosine kinase 2)
- BCAR1 (BCAR1 scaffold protein, Cas family member)
- AFDN (afadin, adherens junction formation factor)
- FYN (FYN proto-oncogene, Src family tyrosine kinase)
- EPHB3 (EPH receptor B3)
- EPB41 (erythrocyte membrane protein band 4.1)
- EFNB2 (ephrin B2)
- CRK (CRK proto-oncogene, adaptor protein)
- EFNA3 (ephrin A3)
- DOCK1 (dedicator of cytokinesis 1)
- SRC (SRC proto-oncogene, non-receptor tyrosine kinase)
- DIAPH1 (diaphanous related formin 1)
- EFNB1 (ephrin B1)
- EPHB1 (EPH receptor B1)
- IQGAP1 (IQ motif containing GTPase activating protein 1)
- CTNNB1 (catenin beta 1)
- RAC1 (Rac family small GTPase 1)

Gene set: EphrinB -> Cytoskeleton Signaling
